Gene set: Small Earlobe
Species: Homo sapiens
Database: Harmonizome dataset DisGeNET Gene-Phenotype Associations
Description: Reduced volume of the earlobe. (Human Phenotype Ontology, HP_0000385)
Link: https://www.disgenet.org/browser/0/1/0/C1842680
Set type: phenotype
Association: gene-phenotype associations curated from genetic association studies
Measurement: genetic association by data aggregation from genome-wide association and other genetic association studies

Genes (17):
- ABHD5 (abhydrolase domain containing 5, lysophosphatidic acid acyltransferase)
- ARVCF (ARVCF delta catenin family member)
- CDC6 (cell division cycle 6)
- COMT (catechol-O-methyltransferase)
- EP300 (EP300 lysine acetyltransferase)
- FIG4 (FIG4 phosphoinositide 5-phosphatase)
- GP1BB (glycoprotein Ib platelet subunit beta)
- HIRA (histone cell cycle regulator)
- JMJD1C (jumonji domain containing 1C)
- KCTD1 (potassium channel tetramerization domain containing 1)
- PTPRF (protein tyrosine phosphatase receptor type F)
- RBM10 (RNA binding motif protein 10)
- RREB1 (ras responsive element binding protein 1)
- SEC24C (SEC24 homolog C, COPII component)
- SMS (spermine synthase)
- TBX1 (T-box transcription factor 1)
- UFD1 (ubiquitin recognition factor in ER associated degradation 1)
